# TG(20:2n6/18:1(11Z)/20:4(5Z,8Z,11Z,14Z))

Organism: Homo sapiens
Source: Harmonizome dataset HMDB Metabolites of Enzymes
Set type: metabolite
Association: protein-metabolite associations by manual literature curation
Measurement: association by literature curation

Genes (34):
- LIPA (lipase A, lysosomal acid type)
- LIPE (lipase E, hormone sensitive type)
- MOGAT2 (monoacylglycerol O-acyltransferase 2)
- CPT1B (carnitine palmitoyltransferase 1B)
- CPT1A (carnitine palmitoyltransferase 1A)
- PNLIP (pancreatic lipase)
- APOE (apolipoprotein E)
- APOA5 (apolipoprotein A5)
- P4HB (prolyl 4-hydroxylase subunit beta)
- CPT2 (carnitine palmitoyltransferase 2)
- LIPC (lipase C, hepatic type)
- SLC27A1 (solute carrier family 27 member 1)
- MOGAT1 (monoacylglycerol O-acyltransferase 1)
- PLB1 (phospholipase B1)
- CETP (cholesteryl ester transfer protein)
- APOA1 (apolipoprotein A1)
- MGLL (monoglyceride lipase)
- CEL (carboxyl ester lipase)
- LIPG (lipase G, endothelial type)
- MOGAT3 (monoacylglycerol O-acyltransferase 3)
- LIPF (lipase F, gastric type)
- MTTP (microsomal triglyceride transfer protein)
- APOC3 (apolipoprotein C3)
- PNLIPRP2 (pancreatic lipase related protein 2 (gene/pseudogene))
- PNLIPRP1 (pancreatic lipase related protein 1)
- DGAT2 (diacylglycerol O-acyltransferase 2)
- DGAT1 (diacylglycerol O-acyltransferase 1)
- APOA4 (apolipoprotein A4)
- PNPLA3 (patatin like domain 3, 1-acylglycerol-3-phosphate O-acyltransferase)
- CD36 (CD36 molecule (CD36 blood group))
- PNPLA4 (patatin like domain 4, phospholipase and triacylglycerol lipase)
- CES1 (carboxylesterase 1)
- APOB (apolipoprotein B)
- LPL (lipoprotein lipase)

Link: http://www.hmdb.ca/metabolites/HMDB53383
